hsa-miR-4657
Homo sapiens, Harmonizome dataset TargetScan Predicted Conserved microRNA Targets

Link: http://www.targetscan.org/cgi-bin/targetscan/vert_70/targetscan.cgi?mirg=hsa-miR-4657
Set type: microRNA
Association: target gene-microRNA associations predicted using conserved miRNA seed sequences
Measurement: association by computational motif search

Genes (131):
ANXA7, ZNF207, HMCN1, SOX10, PRKAA1, RMDN2, LATS2, MGAT4B, MBNL1, GMEB1, PGK1, FAM222B, CCNT2, PSMA8, GPHN, LANCL3, TFB1M, CTDP1, KHDRBS2, PALM2AKAP2, AFG2A, ADGRA2, TDRD1, FBXL19, ZNF8,
ITGB3, WNK1, PABPC1L2A, AFF4, PDZD2, HECW1, SETD6, TIA1, CLTC, PABPC1L2B, CNIH1, AEBP2, ARAP2, NCK2, CUX1, ZYG11B, OVOL1, STC1, TENT5C, GRIN2D, ATP6V0D2, TANC2, AMMECR1, PDIA6, GSPT1,
LPP, TSC1, ARID2, GINS2, SACM1L, PDCD6IP, IGF1, ZFP36L1, RANBP10, EIF4B, LRRCC1, MYSM1, TADA1, ZNF532, BBLN, TRIM9, PHIP, KCMF1, SEC63, JUND, SCN8A, PAXBP1, WWP2, PSEN1, STAG2,
HOOK3, MDGA1, MAP3K8, MSI1, MAP3K12, CNOT2, PTGS2, PHF20L1, SEM1, SEMA6A, BABAM2, RAB3GAP2, ADD1, IVNS1ABP, HOOK1, RIMS1, BSN, THSD4, MARK1, VSIG1, RYBP, MAP3K20, NALF2, ZIC1, FBXO41,
CNP, PTPN14, DGKG, CAMTA1, NLK, ARID1B, ATRX, ENY2, PRR11, AP3M1, NFIA, THRB, FBXL20, ZSCAN22, CAPRIN1, EBF3, DRC4, LMO4, NFIB, DNAJC5, ZDHHC3, TMEM127, TSHZ2, SPRY3, SH3PXD2A,
TCF4, PAX7, AAK1, KPNA6, METTL8, DCX
